Organism: Homo sapiens
Source: MSigDB 2026.2.Hs, Human Phenotype Ontology

Members (6):
COL11A1, COL2A1, DLK1, MEG3, MIR140, RTL1

Gene list: HP_ABNORMALITY_OF_TIBIAL_EPIPHYSES
Abnormality of tibial epiphyses
Exact source: HP:0006508
